Relations of Homo sapiens HTR1F in curated interaction databases, through Pathway Commons

HTR1F interacts with CAV1 (HPRD) [PMID 15190056].